# fructose-6-phosphate binding

Organism: Canis lupus familiaris
Source: Gene Ontology annotations
Aspect: molecular function
Evidence codes: IBA biological aspect of ancestor; IEA electronic annotation

Binding to fructose 6-phosphate.

Genes annotated directly (5):
- A0A8I3PH64: enables, IEA
- GCKR (glucokinase regulator): enables, IBA; IEA
- PFKL (phosphofructokinase, liver type): enables, IEA
- PFKM (phosphofructokinase, muscle): enables, IBA; IEA
- PFKP (phosphofructokinase, platelet): enables, IEA

Identifier: GO:0070095
Synonyms: fructose 6-phosphate binding
Parent terms: is a anion binding; is a carbohydrate derivative binding
